Regulon: CBF4 binding targets (part 2 of 2)
Species: Arabidopsis thaliana
Database: Plant Cistrome DAP-seq (O'Malley et al. 2016)
Family: AP2EREBP
Product: C-repeat-binding factor 4
GEO sample: GSM1925060
Assay: DAP-seq on PCR-amplified, unmethylated leaf genomic DNA
Peaks: 18812
Target rule: peak summit from 1,000 bp upstream to 200 bp downstream of the gene start

Genes with a peak near their start, continued:
AT1G08270, AT1G14450, SAR1, AT1G71691, SPDS3, AT3G26130, AT1G53200, AT2G33780, AT4G01640, AT5G11425, TRS120, AT4G08540, AT5G17830, AT5G42905, CAF1b, AT5G01170, AT4G34180, XT2, AT4G03175, AT1G20280, AT1G25320, AT3G23300, AT2G25010, PAP21, AT2G33090,
AT5G17840, MYC4, AT3G18880, AT1G26450, CKB1, AT5G23212, AT1G23970, NUDX19, CAD5, AT3G01210, TTN8, ATX1, AT1G68568, BGLU3, AT4G30825, AT4G34412, AT1G06720, AT2G03360, TBL41, AGL75, CLE16, AT2G36695, AT1G54890, CARB, RPE,
CEV1, MMD1, AT5G46874, ACA2, AT5G45920, AT4G36460, AT3G51510, MTM1, AT4G27930, RHS6, NHL1, AT3G42148, AT1G53345, AT5G12000, STV1, AT1G28650, AT2G07746, NPGR1, CINV2, GlcNAc1pUT1, EDA1, ATGP4, CXIP4, AT1G51560, AT1G63080,
PP2-A2, AT3G57020, ARF19, AT5G55893, IMPA-9, SPT42, AT3G26782, AT3G11500, AT3G47840, AT5G04750, TLP2, AMT1;2, SLY1, EMB3011, GH3.1, AT5G15815, TAR1, AT2G05645, AT3G16010, AT2G05755, AT2G34970, AT5G18525, RAE1, AT1G47340, AT4G32140,
AT3G56470, SPY, GALS1, AT4G28930, AT1G73850, AT3G18535, AT4G31570, ABCG41, AT2G15420, AT1G11020, AT5G24840, ELIP2, RSZ22, AT4G28410, AT5G61495, AT3G23750, URH1, AT1G57610, SERAT2;2, AT1G73480, AT1G30630, AT1G28610, AT5G64670, AT3G03341, APE1,
ARF16, AT2G18110, AT3G50090, COB, LOG9, MEK1, AT5G04386, AT2G24360, AT4G13990, UCC3, PMSR1, HISN6B, AT4G34560, GTE4, GR-RBP2, AT1G26797, AT3G02700, AT5G47570, ECR1, AT5G27990, AT4G38405, AT1G61460, AT2G15320, AT4G33040, NAC003,
AT1G11220, AT5G25070, AT1G07128, AT2G22088, AT2G20780, AT2G43990, AT3G57450, ECT6, AT2G33170, RTFL13, GSTU5, AT2G23945, AT3G55140, AGP18, UGT74D1, AT3G09310, NRP1, AT1G67035, AT1G50660, GRI, AT2G31010, AT1G80230, MORF6, AT1G80500, PDF2.1,
AT5G53270, AT4G29570, WRKY75, SBP3, CYP707A4, AT4G09647, AT1G03220, AT1G61470, AT2G45590, AT2G42100, UGP3, AT1G08005, AT5G61412, AT3G15250, PME1, AT2G39360, AT3G49220, AT4G37895, AT5G20160, AT5G06830, AT2G22960, TGA1, AT1G05920, PNC2, AT3G07200,
NCBP, AT1G22720, APPB1, CYP71A19, AT1G57730, AT3G22850, AT1G21050, AT5G58490, AT5G55508, AT4G04985, CCC1, SRPK4, SETH6, AT1G69430, DRH1, DMP1, MIR169f, RAB1A, EMB3142, LEA18, AT5G61800, AT2G15270, AT1G07170, DL1E, SYP72,
AT2G42700, AT1G49500, AT1G79660, AT4G03490, AT5G42200, PIS2, ZWI, AT2G21820, AT2G42150, SYP32, SPPL3, UGT85A5, AT4G15520, AT5G49530, AT3G55540, PH1, AT2G20635, AT1G74840, AT3G19540, AT5G49920, HP6, CBR, AT5G49110, MLO9, PRP39,
FAS2, AT1G80290, SPPL4, AT1G60750, MGL, WPP1, AT1G58060, NAD-ME1, AT5G64250, AT4G22410, OZF2, AT3G61827, AT5G18590, AT3G43150, AT2G44830, emb1644, GRP5, SD1-29, AT1G50910, AT4G12240, AT3G01490, STH, RTNLB13, AT5G18360, AT4G03480,
AT1G20460, AT3G19650, AT5G57720, AT1G57860, AT3G49115, SUVR4, AT1G27000, AT4G16475, MAPR4, GLCAK, AT1G12390, MIR156g, SWEET10, AT5G13030, AT5G15853, AT1G63230, EMB2219, AT5G14540, AT1G79030, AT1G18265, AT3G31051, AT4G22490, AT3G58000, AT4G38640, AT1G67856,
AT1G01240, AT5G51490, AT4G36268, AT5G13310, GATA3, AT5G44530, AT1G76870, AT1G18290, AT3G22421, ALDH3I1, AT1G76070, AT4G30040, AT4G31030, AT3G26935, AT2G34380, ALE2, AT2G47710, ZAT6, AT3G04140, AT2G45630, GAMMA CA2, VPS20.2, PAP8, AT1G56385, UBC13,
AT2G17845, MYB14, QQT1, AT4G26480, AT4G24820, HSL1, PLA-I{beta]2, PTM, AT2G27310, AT2G18610, AT1G30800, ATP-PRT2, RHM1, AT4G13070, CEL5, AT1G32172, ATN1, APG8A, ARAD2, ETFQO, SHM4, AT4G24780, AT3G59923, AT3G54625, AT5G50360,
OSH1, AT3G17400, VDAC2, IDD16, iqd8, AT3G10810, RHS16, AT2G01010, AGL21, PRK, AT1G55750, AT4G10140, AT2G12400, AT5G55580, TOM20-3, COL1, AT1G32760, BTI3, AT1G03106, AT1G07728, AT2G31610, AT1G45165, AT2G05510, AT5G25080, HCD1,
AT3G15570, CHR1, AT3G04470, SUT2, PYD1, AT1G62330, EXO70D1, APK1A, NAS2, AT5G38720, NBP35, ATU2AF35A, CNGC16, AT2G38630, ACO1, PDF1.5, AT4G18950, AT3G12587, AT3G16580, WOX7, KCO3, AT1G72110, AT3G03852, AT3G06070, AT4G15940,
SK6, AT5G66050, AT3G25640, AT1G62975, AT1G07870, PYL11, AT5G58840, AT1G23300, AT4G22090, SHV2, HSP81-2, AT2G13440, MC9, AT5G13260, ACD1-LIKE, ARR6, AT1G51840, AT4G14090, bHLH121, AT5G22070, SRS2, LINC3, AT1G16515, YSL5, AT5G29070,
CMT1, MKK10, AT4G19130, BETA-OHASE 2, AT1G61620, AT1G67350, SRS3, GSTF11, CP1, GSTU13, PMT6, SYP123, AT3G25060, AT3G55920, BZO1, AT2G34580, AT4G10112, AT5G35830, AT1G34630, AT2G22520, AT5G59950, AT1G49730, NAS3, AT3G22415, AT1G74410,
AT4G20970, CCR1, SNRK2.5, AT3G18230, AT4G09580, PSRP3/2, GATA26, LAC16, AT4G23620, AT3G05700, AT5G01200, AT5G51250, AT1G67280, AT5G56020, AT4G31875, TUA5, GDU6, AT2G05995, DGK1, EXLA3, AT4G09530, RHA3A, ESP1, PSBO1, AT5G07135,
BGLU9, HSFA3, MIR849, AT4G27020, AT5G02070, PFK5, AT1G34350, AT1G66510, NAGS1, ITPK4, CB5-A, AT5G54365, LDL1, AT2G38480, AT3G03890, AT3G55690, AT2G31410, AT1G59833, BT3, AP4.3A, AT3G09030, NIC3, MCT2, UGT72B3, AT4G25660,
AT1G02160, AT3G06630, AT5G01150, AT1G54670, AT1G25370, RABA3, AT2G42270, AT3G55760, AT4G34332, AT1G33170, AT3G03826, GLX2-5, ATA20, AT1G59960, AT4G16470, AT1G16489, AT3G07340, NBR1, AT5G01850, AT2G37020, AT4G04340, AT4G09690, AT5G67170, AAE12, AT3G54366,
EYE, AT4G16490, AT1G24575, GPAT6, Tic20-II, TIM44-1, AT2G36145, ATI2, AT3G06320, CDC48C, MIR773a, NF-YA10, AT2G40280, CER4, AT2G05590, NF-YB11, MYB65, PLA2-BETA, AT3G29644, AT2G01008, AT2G24650, AT1G18745, NAC027, AT2G41451, AT1G16680,
FLA18, CIPK2, AT1G59860, AT5G46710, AT5G65290, AT1G55380, AT2G20480, AT3G60540, AT1G68570, AT5G39785, HUA2, AT5G40405, CESA2, AT1G03022, AT5G58480, CNGC15, AT2G22340, AT2G35970, AT5G22810, TOM6, AtVEX1, AT3G13350, AT2G33410, AT2G03490, AT2G29500,
AT3G19370, AT3G11505, AT5G60520, AT2G43150, MPK4, AT5G05598, E13L3, MYB12, TBL38, AT1G80060, AT3G07470, bZIP5, FRS6, AT3G26930, AT2G23120, LRS1, AAO3, MIR835, STN7, EHB1, AT4G32290, AT2G41231, CPB, AT5G46600, AT5G20050,
AT2G40400, PRP40C, BAS, AT4G24090, AT3G12880, AT4G01270, TOPP9, AT1G22885, AT4G18850, AT3G17712, SSI2, AT3G26540, ABCB9, AT1G41875, AT5G52552, TRX1, AT4G19400, AT1G23560, AT3G01850, FaTA, AT4G02880, AT5G52130, PUB24, AT5G46025, AT4G06701,
AT4G26410, AT2G32905, XTH12, AT1G71828, AT1G54575, AT2G30830, AT3G24542, AT3G06390, ROPGEF9, AT2G37585, AT4G11900, AT1G28000, XLG2, CDKE;1, LTP2, AT1G78480, COR47, AT2G02780, BBX8, RGP5, AT5G38670, AT5G41470, SIP1, AT5G19070, AT5G01030,
MIRO1, PELPK2, UBP6, AT2G41870, AT4G08170, AT3G32047, AT4G16807, AT1G05140, CGR3, AT4G11745, AT3G32410, AGD6, AT3G15585, AT1G05030, AT1G77830, ATAF2, AT1G35330, AT5G63930, XTH3, AT5G19640, UCP3, THH1, ER, HVA22C, PTI1-4,
AT2G37370, GH9C3, AT3G46050, AT1G49420, AT5G04600, AT4G02005, AT1G79620, AT2G41470, SP1L5, SS1, AT5G47660, LCR31, MS3, AT2G21237, AT5G60142, NRPB9B, CRT1, ADK, RPS28, AT5G43211, AT1G08890, AT4G12890, AT4G34415, AT2G45730, AT3G27025,
WNK4, PnsB3, XND1, SPL7, CYP705A13, AT4G00130, AT1G71910, AT5G21020, XCT, TRM13, GYRB3, AT2G40480, HAC4, AT5G14600, AT3G57470, AT4G02310, AT3G49140, AT2G45700, AT3G23633, NP1, MOL1, DPA4, AT1G62760, AT5G05750, GIP1,
AT2G27430, AT4G15475, FLA17, PPL1, AT4G12650, ABCG5, RIC3, PEX11C, HHP1, MIR2111a, AT3G60750, AT1G24577, AT5G02550, AT5G55330, ALAAT2, CYP72A7, PUB19, GAE6, AT2G20723, BCA5, AT4G18300, AGL67, AT4G35025, AT3G24516, AT5G66060,
AT1G33670, AT2G36815, AT3G52500, AT1G62301, AT2G41890, AT5G57310, KNAT3, RD2, ERL2, Tudor2, RPL3B, AT5G49900, ACBP1, AT1G25400, AT5G52270, AT4G27530, AT3G55020, AT1G76000, RARE1, ATMAP4K ALPHA1, AT1G30640, AT3G55840, AT3G44380, AT5G38155, AT3G09540,
AT1G30590, ZF14, AT3G04830, AT5G51380, AT4G16150, AT4G01985, AT3G51265, AT1G30920, TL29, AT3G58180, AT2G24513, AT3G15290, TTL3, AT2G34300, AT1G68340, AT5G15520, PP2-A1, MYB56, AT1G77750, SEN1, GSA1, MIS12, AT2G42290, ACS8, GLIP6,
AT2G40600, AT3G60410, AT5G50110, AT5G43695, SIS, AT5G50100, ALC, GulLO2, CCX4, TRX5, MES6, AT5G39590, AT5G32590, AT3G30841, GLP9, TGH, RRP4, ALF4, AT5G38820, AT4G31460, AT2G20110, AT3G28700, AT5G64450, AT2G46190, BOR5,
AT1G19025, MEI1, AT5G08440, GH9A1, AT5G39940, XTH24, ADF11, AT1G63810, AT4G28400, AT3G17120, AT4G19610, AT1G75295, AT1G44125, DCL2, AT3G50337, MYA2, AT2G36320, GSTU6, AT3G57880, XPB2, EXLA2, FPF1, AT3G53965, AT2G31725, MPK20,
NP2, AT2G36220, AT5G44900, AT1G02330, AT4G29070, AT1G28530, AT3G44950, AT4G32924, PUB17, AT1G48745, PI4K GAMMA 1, AT3G60980, AT2G34290, ZFP6, AT1G65907, AT5G40670, AT1G58248, AT3G60200, AT5G45360, DTX35, SEC15A, AT1G19040, CLO4, AT5G02021, AT1G62333,
CAC2, AT2G20835, AT3G43230, AT5G44565, AT3G07480, AMY3, AT1G19960, AT4G04221, AT2G20930, AT1G52870, AT2G13640, AT4G01870, AT1G27150, AT5G41940, SRG1, GT18, AT5G15220, CPK25, CS26, PYL7, AT2G34320, WDR55, ATPUP13, AT1G04430, AIG2L,
AT5G15740, AT5G25210, AT5G66780, AT4G27640, AT4G00005, AT3G27200, FBA8, AT5G14680, LARP6a, APK2B, AT4G23760, AT2G37140, AT1G02370, CDPK1, FU, MIR398a, AT5G59140, AT1G48590, AT5G66470, NOV, AT3G52072, AT5G20060, AT5G51880, AT5G52580, AT3G48240,
ARC5, AT3G28216, UVH6, BRCC36A, AT4G29310, ChlAKR, AT4G13160, AT1G78760, AT3G01430, SRO5, GHR1, AT3G55573, RECA2, AT5G49448, AT1G11785, AT1G15825, UNG, OTP84, AT2G33000, PKP-ALPHA, AT3G02250, AT5G27370, AT5G13830, AT2G41610, FAH1,
AT5G01290, AT3G11591, MRPL11, PGGT-I, AT4G13590, RDUF2, AT5G04267, AT1G47495, AT1G60380, AT1G65080, RCD1, CR4, COL4, MIR156d, ckl10, PIF3, AT3G27220, RHA3B, AT1G76065, AT3G44970, AT2G21360, AT3G30370, VLN3, CPK32, AT1G06010,
AT3G32036, AT1G67865, AT3G17340, AT2G16881, AT1G27890, ABA1, NDL3, LON2, AT4G24550, AT4G30760, AGL14, TEM1, AT3G31350, AT3G03990, AT5G50020, KING1, AT1G04770, AT4G01140, AT5G63010, AT3G14320, AT2G35585, AT4G09520, TAS1B, VPS35C, AT4G23740,
AT1G09794, AAE1, AT4G08691, NDP1, AT2G47890, AT3G16840, AMR1, AT4G34540, AT4G21010, AT3G07522, AT5G54720, AT4G33610, LOH1, AT3G16350, AT5G10040, TAS3b, BET10, AT5G01881, RDR2, AT1G23830, HYH, AT1G49475, GLE1, LBD16, AT5G17910,
AT1G11125, AT1G16520, TPR2, AT3G01560, AT2G43440, AT3G51670, AT1G69550, PDE247, AT1G31910, OPR1, AT2G42450, AGO10, AT4G29560, AT5G57860, AT3G20390, AT5G57887, AT3G03880, RP2, AT1G64610, AT3G59068, ACHT5, RABG3B, CYP81D5, AT3G47850, AT4G10955,
AT5G53588, AT4G31620, AT3G15670, AT5G23590, AT5G64730, AT5G10320, GRX480, AT4G35030, EBS3, AT5G63830, SPHK2, AT2G21090, SDE5, AT2G01720, AT5G56790, AT2G14378, AT2G38250, AT1G26235, AT1G32280, AT3G13226, MYB105, AT2G39650, AT3G21460, AT1G05780, AT3G15940,
HMA3, AT2G37320, AT5G19110, NTL8, AT5G49370, SEP3, PP2CG1, AT5G40600, AT1G64760, AT5G66840, AT2G36600, AT5G18210, AT1G73875, AT3G49230, AT1G11640, AT3G06990, AT2G16800, COX6B, AT1G74370, AT2G19780, AT5G28660, CYP76C6, MEE26, AT2G18193, ABCB16,
CYP89A5, ACD32.1, AT3G02510, BIL4, PRA1.E, NAC066, AT5G04170, TBL19, SK5, AT3G28155, AT2G23755, AT1G68820, MES3, PRP4, NAS4, AT5G07970, AT2G11462, PHT1;7, AT1G51720, EDM2, AT1G24560, AT2G25697, PDIL5-4, DGS1, AT5G11325,
PME31, AT3G15420, AT1G20380, AT1G22040, CASP1, AT4G20210, AT1G54300, FAP3, SGT, AT5G63410, AT5G65650, CYP77B1, AT5G10820, LOX5, AT4G16748, CLE43, AT4G33905, AT2G43620, AT5G37440, IRT2, AT1G48840, AT4G12820, FZF, AT3G53402, NIP6;1,
UBC12, AT5G56730, PnsL2, ATI1, LPP2, AT2G32040, AT1G58225, AT3G27600, AT4G03295, STOMAGEN, GRF10, AT2G04865, IPT3, AT3G05345, SULTR3;1, AT1G77940, BS14A, COL3, AT1G53400, ARF1, LPLAT1, CLC-D, AT1G59970, MT1A, GRF1,
MEE23, AT4G12280, AGL28, AT4G10620, AT5G41060, AT2G46200, AT5G20940, NFU4, AT2G44640, SUMO3, scpl39, AT1G76590, SLT1, AGL65, AT1G36095, AT1G17670, AT4G23420, VPS24.2, AT5G53500, FADA, AT2G33850, FAR1, AT2G36860, BBX32, AT5G19030,
MYB99, AT3G55590, AT5G18700, AT3G48550, AT3G29310, AT2G13660, AT1G70050, AT4G37830, AT5G08200, PTR3, HDG12, GG1, BLT, AT1G20132, AT2G36810, AT2G21570, CYP709B2, AT5G43410, TBL20, AT2G38823, AT2G21385, AT3G06570, TOC64-III, AT2G12290, AT5G04250,
AT2G17360, AT1G06148, AT2G37310, PRF5, AT3G13500, PYL13, QUA1, WRKY59, ARSK1, AT3G60380, AT1G29810, AT2G37780, AT4G10520, AT4G09587, AT5G48760, RPS15, TOM20-2, AT5G57830, AT2G34360, GH9B18, AT5G25040, AT3G53990, AT3G13594, AT3G15357, AT3G11450,
AMSH1, AT1G55928, PLA-I{gamma}1, UTR1, AT5G39090, AT1G75163, AT5G06980, AT2G21180, RAP2.1, AT1G73602, AT2G18740, AT4G38140, AT4G27510, AT5G41140, AT1G33530, AT5G11900, AT4G35690, AT2G39620, AT4G02760, ATXRCC1, AT4G10330, AT4G19670, SCAMP2, RWA3, EC1.5,
AT3G43290, AT4G18630, AT1G09490, TBL23, AGL82, MGT4, AT5G57100, AT4G25707, AT4G21720, AT5G37130, AT4G36510, BUG22, AT1G11930, AT1G51090, AT1G80930, AT2G28130, AT5G56140, ADS2, AT2G46630, AT4G22635, RBL13, AT3G18170, AT1G08280, AT4G32342, AT5G60820,
AT5G38650, TPR16, ORC6, PFK7, AT5G23989, TRZ1, AT3G03280, STR16, AT2G24420, AT5G22840, AT1G76020, AT5G37490, AT5G59240, TPI, NPX1, AT1G80630, AT1G26500, RTFL20, AT2G42980, NAC3, LHCB6, AT5G47830, AT2G16750, SKP1, FRA1,
AT5G61940, TET14, UGD2, WRKY46, AT4G24860, AT5G23330, AT4G17350, AT3G44840, NTMC2T5.2, AT5G05795, AT1G09590, AT4G18530, AT3G50650, MCA1, AT5G17720, AT4G12825, AT3G10820, AT3G48810, AT5G41030, DGAT3, AT5G19960, AT5G47290, TIM10, LPPgamma, AT1G26640,
GONST2, AT2G39805, AT3G15480, AT5G53050, ZFP2, WVD2, AT5G03430, AT2G26200, AT4G16410, RABH1d, AT3G46720, AT3G03550, ERF71, AT2G40530, AT2G23400, AFP2, SCL8, SDIR1, AT1G49250, CIPK5, TOR, AT1G75670, AT2G09388, EXPA16, AT3G58210,
AT1G72210, ATECP31, PBC1, AT5G41460, AT3G28950, DYT1, WRKY54, AT1G07590, OEP7, AT1G52270, RPC14, AT5G09975, AT4G30650, AT2G23840, AT1G34340, CRY2, AT4G22360, AT1G61065, AT3G14560, ABCA8, AT4G24204, AT2G25185, CLASP, AT3G49410, AT3G49310,
SHS1, AT4G01000, AT5G26330, AT2G21700, AT3G57157, AGL71, AT3G11950, PRP1, AT4G05380, AT4G03460, CYP76C2, AT1G68810, AT3G57580, AT5G54210, DBR1, ENODL18, AT5G29560, ATS1, MSS1, AT5G40720, SHN2, PnsB2, cPT4, AT1G31720, HPR3,
AT1G78030, AT1G09730, AT1G01640, AT4G33640, AT5G57500, AT3G58380, DGK7, AT4G16140, AT4G10265, AT4G18520, UGT89B1, AT4G23205, APG8H, FOP1, AT5G23110, AT4G14320, LYK4, AT1G50954, DL1C, AT2G47250, NHD2, AT1G75170, AT1G32950, AT5G45280, AT2G20784,
AT1G53060, AT3G13910, AT1G31050, AT1G51405, AT3G18680, ADH1, AT3G52830, AT1G03700, TSF, HCA2, TET9, RIC1, AT2G34460, AT3G01572, AT5G59830, AT5G38730, SDH2-1, MOT2, AT3G62000, CPK4, AT4G38560, AT1G27430, AT2G44304, PIP2;5, AT1G27640,
AT5G39730, AT2G36140, AT2G46520, AT1G23600, AT3G22770, AT5G19940, CAX2, AT5G16010, ETP1, AT1G64150, GSTU23, AT5G45630, AT3G61105, AT5G54040, AT3G21570, CPR1, SLAH1, AT5G22320, AT2G42240, AT5G04060, CPK15, AT5G17850, AT4G21740, AT1G16850, AT2G36260,
AT1G55160, AT4G10740, BBX21, AT4G31270, TLP-3, ARCK1, ICU2, APC2, AT4G37295, PHB2, AT1G12665, PUM24, AT3G15520, AT2G35080, AT1G06730, REV1, AT4G38810, AT3G01450, AT3G28040, AT4G33060, AT3G16780, AT5G12340, AT3G17710, CUE1, MCM4,
AT4G00030, AT3G42728, AT2G22070, GulLO1, AT5G24250, PEX12, AT1G67105, AT5G41280, AT2G38690, AT1G02890, AT5G14450, CYP711A1, AT2G13422, AT2G43500, AT5G14370, ATCSLB05, TAF11b, AT2G13690, AT2G16810, AT1G01230, AGL24, CYP83A1, SYP42, AT1G11765, AT4G27590,
AT1G03270, AT1G09932, MEE44, AT1G55890, PFI, AT3G25805, AT3G61410, AT4G09560, AT5G24570, WRKY26, CSD2, AT2G16960, AT4G01810, EPS1, AT2G27520, ROD1, AT1G80550, AT4G00160, AT3G17130, GTG2, AT5G62340, BIM1, RSZ21, AT5G09340, AT2G28120,
AT1G03740, IAA29, AT3G61829, COR314-TM2, SUS2, AT1G63340, AT4G35670, AT3G59830, AT5G06380, PDV1, AT2G19260, AT2G17340, AT1G36150, AT3G29075, AT1G67365, GMD1, AT2G43630, STIPL1, PYRD, AT3G55570, RMR1, ACR11, AT5G58750, AT4G26340, AT5G01740,
AT5G59450, AT4G02200, AT2G27480, AT4G31480, AT1G76920, AT2G33175, AT5G20790, AT4G01703, AT3G26700, SQS2, AT5G62130, AT1G19710, AT4G29735, AT2G07440, AT1G09820, AT4G16190, WRKY68, CDC20.4, PP2C5, AT1G11770, PER64, ASG5, MOS2, AT2G03330, AT2G33847,
RCA, AT1G20100, AT4G22160, PUB9, DL1B, AT2G47780, ADT1, AT1G27213, NF-YB2, AT1G16320, AT3G58820, MIR166d, ATGRIP, AT1G11380, AT2G26840, NRPB2, AT3G52155, AT1G55820, AT5G61880, AT1G70650, MTO1, COR15B, AT5G24170, AT1G51370, AT5G18220,
AT1G03020, AT3G26470, AT1G30990, AT5G25530, AT4G35910, FBP7, RGP2, AT4G23370, FT1, AT4G13970, AT1G33415, AT4G07990, AT2G17630, AT3G32200, AT1G49200, PRP2, AT1G12870, AT5G66755, AT5G54531, AT1G27710, AT1G11560, AT5G63380, AT1G65490, AT1G51410, AT5G22540,
AGL97, TAF8, RABA5E, AT1G79170, MGT2, STP6, AT4G38150, LCR75, PRORP3, AT2G28460, AT1G02020, AT3G04500, ACHT3, AT2G39100, AT1G52710, VPS46.1, G3Pp4, AT1G01350, AT5G58610, AT3G17675, AT2G47844, AT3G18282, ET2, sks3, AT4G38040,
MRLK, AT2G10940, AT5G52450, AT3G15710, AT1G24290, AT1G63660, COR413-PM1, AT5G38600, AT1G32860, AT1G77680, AT1G44085, AT1G26100, AT5G49435, AT2G06904, CYP705A15, AT1G77840, AT1G73810, AT4G26880, PERK4, AT1G29800, AT5G37170, CAC3, AT5G26912, DEAR2, AT5G39370,
UMAMIT11, AT5G54050, AT3G62336, GBF2, ML4, AT5G65880, AT1G48145, PLP3a, GSL12, AT5G27510, AT4G33070, CHX14, AT5G28150, AT1G13350, AT2G40770, AT1G18460, AT3G16750, AT2G38870, PAO5, AT1G10090, AT5G60990, AT2G41670, AT1G55430, MYB46, AT1G27990,
SMC3, GSL8, AT2G31600, AT2G37810, AT5G52390, AT3G51220, PAC, AT2G32350, GGP1, GH3.4, ATSDI1, emb1692, AT5G08090, AT1G24620, PDX1.2, EDA30, AT1G63980, AT5G14080, AT3G05980, AT2G16360, AT1G71240, SR30, LTI78, AT3G50340, FUS9,
AT1G52720, AT4G11177, AT1G55650, AT1G01310, AT3G12320, AT5G66000, AT4G39580, AT5G06750, AT3G47200, AT2G35290, AT3G32896, AT5G61290, PUB22, NDA2, AT1G79600, AT5G07960, PLDP2, AT5G66420, AT3G62810, AT2G47970, AT5G05670, ATS9, AT5G39365, PIL1, AT2G24545,
AT5G40000, AT1G10350, AT2G02730, AT5G49215, AT2G39210, AT1G45160, RHS8, MEE31, AT2G41550, AT4G18670, AT4G26550, RGF5, RPA, AT1G78780, ATGSTF13, AT1G15430, AT1G19530, AT1G49750, AT1G55790, AT3G08810, AT4G16940, AT2G01021, AT1G01970, PREP2, LEA3,
AT4G20030, IRT3, AT3G07750, AT1G20420, AT2G22590, PEX1, AT2G18735, AT4G15750, AT5G22440, UGT78D3, CLE4, GATA6, AT3G46140, ADCL, AT5G16550, AT3G21130, AT3G01170, PSBQA, AT3G51130, AT4G32050, ABCG7, OEP6, AT5G36210, MIR169h, PROT2,
KCS19, IAA28, PK1, AT4G17260, AT5G42470, HB-3, AT1G29540, AT5G66980, AT4G37685, COR15A, AT4G11845, AT4G11393, ATK4, AT1G14590, ATL8, CLE14, PUM3, AT3G22980, OTLD1, AT4G31136, GBF3, AT1G60200, AT4G16380, AT1G69360, AT4G26940,
AT1G11010, ChiC, AT3G06470, IGPD, AT4G10270, AT3G50190, SUC7, BIG, AT3G57540, AT1G34095, AT3G54910, AT3G17720, DIC3, AT1G55090, AT3G07660, AT1G35181, IMPA-5, AT3G28980, AT1G28690, AT2G18670, AT2G45161, AT4G02620, AT3G28480, AT2G26050, HAT14,
AT5G42765, AT3G18870, AT5G38340, AT1G52860, AT1G18430, AT1G36060, AT4G19470, CHX20, AT3G52285, AT3G03970, Cpn60beta4, EMB1895, PWD, AT4G29030, AT4G24805, AT4G11580, COL5, AT5G08540, TBL24, AT1G32928, AT4G01700, AT2G31218, AT3G60805, AT1G07210, PTP1,
AT5G41850, RAV1, SAUR27, AT3G29170, AT3G19120, AT4G01090, AT5G49610, RLP4, AT1G31550, COQ3, AT1G29630, AT1G28135, AGF1, AT3G09505, AT2G21187, XBAT33, AT1G34419, AT1G45170, AT1G06650, KEA4, AT3G10439, AT1G18486, SERPIN1, AT1G08400, AT2G21420,
AT3G04525, AT1G55546, AT3G11405, AT2G15930, AT2G20805, AT1G34580, AT4G14500, AT2G28920, DRP5A, AT3G29630, BGLU15, GRP9, AT3G06160, AT2G33051, AT2G02023, CAM5, AT3G24860, AT3G28870, AT3G43580, AT1G80640, AT4G38401, AT4G00590, PPT2, AT4G35810, APT5,
AT5G45520, AT3G07400, FLA16, ASG4, AT5G63820, SIG2, AT3G54400, AT5G38490, AT1G10770, AT3G13580, SRF8, AT1G16445, MLO4, SCL21, AT5G05430, RL2, AT1G61575, AT5G19151, AT3G43432, AT3G58193, AT3G30456, AT1G53340, AT2G29620, AT3G04920, ERF110,
AT5G01390, HK3, AT3G16560, MIR848, CYSA, AT3G50860, AT2G34585, AT3G53400, PME38, AT1G78450, AT2G03913, RR10, AT1G14890, bHLH093, BGLU25, AT4G20190, EXL4, EHD1, AT3G25210, SPS2, AT2G26720, AT1G29720, IP5PII, AT1G34220, AT5G45230,
PAB6, CLPB2, AT5G58020, AT5G07980, EGY2, CCP2, FIP1, PTAC3, AT2G05830, AT5G65860, AT3G07790, AT3G62710, AT5G43020, AT1G15420, MIR172b, XXT5, AT4G34300, AT3G05000, AGP23, MEF20, ABCG32, LAS, AT5G63168, AT3G25577, AT1G53010,
AT5G06755, TET13, CPK22, AT3G53140, SDS, PS1, AHG1, TROL, ATB BETA, IRX15-L, AT3G56590, AT5G42210, PUT5, AT5G41908, SCRL23, FHY1, AT2G17540, AT1G72160, AO, AT5G13430, RXF12, AT1G16210, RBL6, bZIP70, AT3G32905,
LAF1, XTH30, AT5G64420, PERK15, AT4G23930, AT5G14360, AT3G28330, AT2G23118, AT2G38550, ACHT4, AT4G39040, AT4G21140, AT1G16916, AT5G39493, TNO1, AT2G20625, ASPGA1, AT1G19400, AT5G45730, LTO1, AT4G22760, AT3G15430, AT2G47720, AT5G03830, NF-YB7,
AT1G61590, AT1G28070, AT3G48237, AT3G15055, MIR169k, AT2G35208, AT4G30460, AT3G53970, AT3G50845, AT2G34250, AT5G17500, GRF11, OPR2, AT5G12270, BGAL3, AT3G50751, BLH4, AT3G15260, AT3G21900, AT1G17940, AT2G41800, AT2G38365, TMT2, AT1G04290, AT5G22490,
TTN1, AT3G23170, CRF3, MIR157c, AT5G17540, HCF136, AT2G05765, ARF17, ENODL14, PLSP1, AT2G21550, AT5G37990, HAF01, AT2G14288, AT1G18440, PP2-B15, SEP4, AT4G17920, AT1G05740, RLK902, PAP25, AT4G05340, XXT4, AT1G10865, ATP3,
AT4G15765, CYP96A4, HO2, E12A11, SELT, AT3G28220, AT1G08530, AT5G54095, AT1G33270, AT1G50920, AT2G39670, AUL1, AT5G34870, AT4G13840, CYCB2;4, GC4, H2AXA, HIPP20, AT5G67640, AT3G61118, RPL16B, AT3G14820, TRM15, TBL9, AT2G43235,
DOF2, NRT2:1, AT1G06000, LSH2, AT4G27290, AT2G02030, ASA2, KEA1, AT4G28480, SAT32, AT5G53590, ANNAT1, AT5G66500, G4, AT1G71430, CAM4, AT4G27880, AT1G23110, G6PD5, AT3G05400, NAR1, AT5G17795, AT4G19410, AT1G61100, AT2G37555,
MGT7, AT5G41350, AT5G01380, AT3G25727, SK21, NAP57, sks5, MSR2, AT2G29520, AT5G16740, AT3G07250, AT1G06070, AT1G75388, RGF2, AT3G52710, KCS7, STL2P, MIR416, ZEU1, AT2G16880, EMB2453, AT1G70130, AT2G01023, BGLU17, SEN2,
cpHsc70-2, AT4G00870, AT3G15240, AT4G25090, AT5G07760, LGT9, Tic20-I, AT3G21620, AT1G72860, AT1G78530, HTB2, AT4G03820, SHT, PCL1, ACS10, APC1, APRL4, GLUR2, EXL7, LACS8, EMB2730, AT1G45207, AT5G16280, AT3G23420, AT4G32530,
AT5G39024, SUC6, AT2G20495, ABCA2, CRK18, AT3G26890, BSK10, AT5G20110, HTA12, AT3G22520, AT3G07150, AT5G64780, CIPK25, NAC058, AT5G13210, AT4G21920, MTHFR1, AT5G17600, AT4G15755, MYC2, CYSB, AT1G72175, AT1G52680, AT3G42660, RLP28,
TIM17-1, AT3G23171, EIF2, AT2G37820, AT1G17350, NDB2, APC3, AT5G04160, BHLH32, AT4G12382, AT1G61795, NCED6, AT3G63360, AT4G25930, AT4G01410, AT3G60070, AKR4C10, NF-YB3, AGL58, SYTC, ATK3, AT4G15020, AT3G42560, ARA4, AT4G02650,
QUL1, AT5G49840, AT5G28931, AT5G45950, AHP5, AT5G63900, AT4G26980, RBP45B, AT2G28720, SD3, AT3G46070, AT1G28510, Hop2, AT1G76185, AT1G72720, AT3G46570, PMEPCRF, CSLD1, ILP1, AT2G23690, AT4G28564, ATXR6, AT2G07521, AT1G58602, AT3G18952,
AT3G45245, AT1G15860, AT4G02370, AT1G44970, AT5G12930, AT4G39170, CDKB1;2, AT4G39680, LCR63, AT5G43950, AT5G21100, AT4G33700, AT5G09770, BT5, AT4G28160, SOS3, emb2411, AT5G40880, AT5G61050, MOD1, AT5G42053, AT3G50560, AT3G55420, PUM23, GSTU1,
MCM2, AT5G09540, AT3G30778, TTL4, AT1G29250, AT5G62860, AT3G23270, AT5G57760, AT1G03810, AT3G19500, AT3G53370, TPPI, AT2G16290, CLE41, AT3G10130, EBS1, AT5G43420, AT5G10350, FUT8, AT4G30100, AT5G54165, AT3G01085, ACT8, PKp3, AT2G25690,
LBD9, AT3G21480, AT1G67950, REP, OBP1, AT1G58070, AT4G32800, AT1G80130, AT2G31005, AT1G78070, ZIP12, EXPA18, THM1, AT1G79160, RACK1C_AT, AT3G45900, AT3G42150, AT4G11040, AT1G15970, AT1G08870, KIN1, AT5G05510, TAF6B, DGD1, AT5G05190,
AT5G48370, AT1G35180, AT5G07322, NCED9, AT1G11550, AT5G01670, MAPKKK14, AT4G30780, AT3G61090, AT3G14220, AT3G11530, ATH1, SMP1, AT1G07615, AT5G44320, AT5G10400, GA3OX4, AT5G52420, IAA6, EXPB3, AT1G62050, AT2G35410, AT1G72240, AT1G23180, NRPB6B,
PRF4, AT5G39230, FIP2, AT4G37170, CLPB3, AT1G66920, AT1G79190, U2.2, AT2G24480, AT1G76220, ARF10, CRK42, AT5G10710, SNRK2-8, AT5G15070, AT2G04080, cdc2cAt, AT1G69210, AT1G71500, AT5G15610, AT5G42370, AT2G33920, AT1G73180, AT4G18450, AT2G13272,
ZF2, NRPE7, AT3G17140, KRP6, UMAMIT16-psi, AT4G10390, SCAR2, AT1G73750, AT1G60230, AT4G32272, AT4G21570, AT3G27110, AT5G16200, AT1G02405, AT2G43850, AT4G03298, AT5G11560, PAR1, REF4, AT2G11623, GSTF10, NUDT7, DIM1A, AT3G61770, AT5G61890,
GLR2.5, OTP51, CRK32, AT3G01810, BSK4, AT3G53890, TRM5, AT1G33440, AT4G31441, AT5G15910, AT4G35837, AT1G76970, VDAC5, MYB122, AT3G07940, ADA2A, AT5G58510, AT3G02900, ENODL19, AT1G44414, EXLA1, AT1G44780, AT4G29520, MIR401, AT3G06145,
AT5G19590, MAN1, HDH, AT2G45780, AT5G04420, AT1G17830, AT1G69790, HKL1, UGT71B6, AT4G31760, AT2G40270, TRXF1, ATS, AT4G22380, AT1G35610, UGT73D1, AT5G58660, IDH-IV, AT5G49138, GAUT9, AT1G76050, AT1G28680, EMB1030, PID, AT1G23150,
AT1G02360, PHT1;9, MES4, RING1B, SPL12, ARC6, AT3G08636, AT5G39560, IMPA-2, AT4G14100, AT3G14890, GATL3, AT5G60320, EMB3103, AT1G05730, AT3G53065, AT2G41120, RLP45, AT5G02450, LACS1, AT4G14620, AT4G28460, AT1G30250, AT5G42190, AT3G22510,
TPPF, AT2G24615, cycp3;1, MST1, AT5G41620, AT5G40540, GATA2, GSL04, AT4G34695, AT1G29270, AT4G23520, TIM13, KCS9, BT2, AT3G57210, AT4G20830, AT3G07025, PUP14, AT1G07840, ABCI16, AT4G15075, MCM9, AT1G68270, AT5G57570, AT4G35655,
MYB3R-4, MIR165b, RIBA2, AT1G67590, GLR2.2, AT4G35370, AT3G60710, CYP94C1, AT2G43300, AT4G38980, AT3G03290, AT5G18180, UGE5, AT1G44740, AT1G67360, AT5G61190, AT2G46690, CIPK18, VAMP714, AT4G36808, AT3G26460, SCL30A, AT3G01325, AT2G38070, FBH1,
AT4G40011, ASF1B, AT4G14360, AT1G47915, CNGC10, SCL28, AT5G19473, AT4G26040, AT5G63000, AT2G17760, AT1G61500, AT1G24320, SHI, ASHR2, AT4G29690, AT5G34869, LTP12, LIP2, AT2G27950, TRM9, APK4, AT2G19730, AT4G10190, AT4G22290, PORB,
GC2, AT1G33330, AT3G45040, AT1G80510, AT1G60730, GALS2, AT2G38240, PNG1, AT1G74545, AT3G27610, AGO1, AT4G25433, AT4G28920, PLA2-ALPHA, AT5G64160, AT1G74350, AT5G47710, AT4G19480, AT5G11720, GLR2.3, TZP, PLIM2b, CEN2, AT1G04945, AT2G20830,
GATA7, AT3G21371, AT1G05770, MIZ1, MUB5, GDPD4, AT3G59470, TRM19, ARA-2, AT4G26540, AT3G60972, SNRK2.3, AT4G33945, AT3G06640, AT4G15096, AT3G57250, AT1G71410, AT3G61826, RABA1f, AT3G48450, AT3G07010, AT1G56710, CSLC6, RLP33, AT1G65070,
CNI1, PAPS3, SDH1-1, AT1G22830, AT3G04270, AT2G05812, AT3G24670, GH9B1, GAPB, AT5G62350, AT4G29990, AT3G07910, PK1B, CGL1, AT1G37162, AT1G71490, AT3G52680, AT3G45770, JAZ6, AT4G13440, AT4G19140, PLC1, AT3G13420, AT1G55630, HCF107,
AT5G34829, AT3G05685, AT3G60490, AT4G29970, RWA2, AT2G17930, AT3G51110, AT3G03828, AT3G21950, BARD1, AT1G16480, AT3G06778, GAUT15, AT4G30097, AT3G04040, PDF2.5, NRPC2, LIP1, Lhca6, MTHFR2, AT2G33300, AT2G46535, AT5G25752, AGD8, GLX2-1,
AT2G18190, AT2G40116, AT2G34910, AT2G04860, AT3G21945, AT3G42550, ATCHR12, AT1G16022, AT5G62330, NKS1, OEP16-1, AT5G51195, AT3G24780, RGL3, AT5G27944, AT1G07030, SRO1, AT1G37000, SMC5, AT3G02065, AT3G45965, AT4G34930, MCM10, AT2G28090, ERF9,
AT1G47670, CYP72A15, ELO3, EMB2788, APRL7, AT1G68500, AT3G20710, AT3G30820, GUS2, TBL25, AT5G44574, DGR1, AT3G43840, AT2G40460, AT5G07030, AT5G42850, AT5G13370, AT2G04480, AT1G08410, RTFL12, AT3G54363, AT5G42895, BGLU1, bZIP16, AT5G55855,
AT4G34272, LOX3, AT5G35732, AT1G01471, AT2G47340, AT1G21470, AT5G60470, AT2G13450, WOX5, HMT3, AT5G54067, LTI30, PIL6, AT4G01575, AT3G61720, ATCES1, AT4G15690, LCR68, CCT2, PUB45, LACS9, RALFL24, AT3G44620, MYB3R-3, AT4G16745,
SEX1, AT1G24420, emb2444, AT1G74330, GATL5, AT3G13229, ATVPS33, AT3G25990, AT5G19370, AT3G01160, AT3G13410, AT5G19060, AT3G03500, AT4G18650, AT5G18850, AT1G30580, AT5G05180, GTB1, AT1G62410, ERG28, AT3G02645, AT5G12470, AT1G03910, AT5G33393, AT5G49555,
AT5G03130, AT1G53542, AT1G20691, AT1G25240, AT2G06845, EMB2423, AT3G13240, AT5G40900, AT3G30200, FBW2, AT3G50160, ROC5, AT4G01310, AT1G48912, MYB111, JAX1, RIE1, AT3G14390, WNK7, GOS12, NUDT2, AT4G38050, 3xHMG-box2, AT1G16220, AT2G29510,
AT3G22436, AT1G45180, DBP1, MYB25, VDAC4
